Organism: Arabidopsis thaliana
Source: miEAA, miRBase Seed family mature

microRNAs (1):
ath-miR159b-5p

microRNA set: AGCUCCU
